Organism: Homo sapiens
Source: Alliance of Genome Resources disease annotations
Further genes annotated only to more specific terms: 716
Evidence codes: IAGP association of genotype and phenotype; IEA electronic annotation

Associated genes (14):
- ALG3 (ALG3 alpha-1,3- mannosyltransferase): implicated via orthology, IEA based on Alg3 (Dme)
- ALG9 (ALG9 alpha-1,2-mannosyltransferase): implicated via orthology, IEA based on Alg9 (Dme)
- DLG1 (discs large MAGUK scaffold protein 1): implicated via orthology, IEA based on dlg1 (Dme)
- DLG2 (discs large MAGUK scaffold protein 2): implicated via orthology, IEA based on dlg1 (Dme)
- DLG3 (discs large MAGUK scaffold protein 3): implicated via orthology, IEA based on dlg1 (Dme)
- DLG4 (discs large MAGUK scaffold protein 4): implicated via orthology, IEA based on dlg1 (Dme)
- ERBB2 (erb-b2 receptor tyrosine kinase 2): implicated via orthology, IEA based on Erbb2 (Rno)
- HRAS (HRas proto-oncogene, GTPase): implicated via orthology, IEA based on Ras85D (Dme)
- KRAS (KRas proto-oncogene, GTPase): implicated via orthology, IEA based on Ras85D (Dme)
- LATS1 (large tumor suppressor kinase 1): implicated via orthology, IEA based on wts (Dme)
- LATS2 (large tumor suppressor kinase 2): implicated via orthology, IEA based on wts (Dme)
- NRAS (NRAS proto-oncogene, GTPase): implicated via orthology, IEA based on Ras85D (Dme)
- SCRIB (scribble planar cell polarity protein): implicated via orthology, IEA based on scrib (Dme)
- SULT1A1 (sulfotransferase family 1A member 1): implicated, IAGP PMID:16402077

Disease: benign neoplasm
A disease of cellular proliferation that results in abnormal growths in the body which lack the ability to metastasize.
Identifier: DOID:0060072
Synonyms: benign neoplasms
Parent terms: is a disease of cellular proliferation
Child terms with annotated genes: cell type benign neoplasm (579); organ system benign neoplasm (402); hamartoma (25)
